RNA polymerase transcription factor SL1 complex
Xenopus tropicalis, Gene Ontology annotations

A RNA polymerase I-specific transcription factor complex that contains the TATA-box-binding protein (TBP) and at least three TBP-associated factors including proteins known in mammals as TAFI110, TAFI63 and TAFI48.

Identifier: GO:0005668
Synonyms: selectivity factor SL1 complex; TIF-IB
Parent terms: is a RNA polymerase I transcription regulator complex
Aspect: cellular component
Evidence codes: IBA biological aspect of ancestor; IEA electronic annotation

Genes annotated directly (2):
- taf1d (TATA box binding protein (TBP)-associated factor, RNA polymerase I, D, 41kDa): part of, IEA
- taf1b (TATA-box binding protein associated factor, RNA polymerase I, B): part of, IBA
